Organism: Homo sapiens
Source: ChEA3, Enrichr query co-occurrence library
Content: the 300 genes that most often appear with the factor in gene lists submitted for enrichment analysis

Co-occurring genes (296):
FOXA1 FOS EGR1 BHLHE40 FOXQ1 TINAGL1 SOX9 SOX17 SOX2 GATA6 KLF4 DLEC1 DUSP6 JUN FZR1 MYC GATA4 GATA3 HOOK2 BMP2 TBX3 PROX1 PITX2 NCOA3 AURKB
PHLDA1 CEBPA CCN2 ATF3 ID3 KRT8 HNF4A KRT18 CDH2 NR2F2 HNF1B PTP4A3 ID1 FN1 MECOM VSIG2 ID2 KRT19 RUNX1 CEBPB ELF3 GDF15 IGFBP2 PXDN POLR2D
SERPINE2 CCND1 ETS1 SGK1 GATD3 FGFR2 LRIG1 CXCR4 CDKN1A HOOK1 DSP KLF5 EPCAM SOCS3 IGFBP5 MAFB WFDC2 PDGFRA PPARG DDR2 NR4A2 CITED2 LEF1 MYB DKK1
CXXC1 CLDN3 IGFBP3 PAX6 NR5A2 DDIT4 CADM1 VEGFA DDC ITM2C CCN1 FST EPAS1 KRT7 DUSP12 INSM1 CYP26A1 GADD45G DLK1 ALDH1A1 BTG2 KIT SOX4 CEBPD SLC40A1
MEIS2 CA2 DHRS3 GATA2 MEIS1 FOXA3 ETS2 SMAD3 BMP4 CLDN7 SOX11 IRX3 ATP1B1 EFNA1 SGK3 COL4A1 ONECUT2 TCF7L2 THBS1 CAMK2N1 RHOB ISL1 PBX1 CELSR1 CXCL10
HHEX FLRT3 CD44 MRTFA FGFR3 CDX2 MLF2 BMP7 CD9 IRF1 OSER1 PITX1 KLF6 LGALSL SERPINE1 DNPEP SULF2 PLPP3 ZFP36L1 MAF EOMES FOXC1 EFNB2 CNTN1 SDC4
NR2F1 IRS1 TOX3 IER3 ERRFI1 CXCL12 SOAT2 ESR1 LPAR1 TGFBI CLU TMPRSS2 IGFBP4 JUNB TFAP2A TGM2 BDNF KLF2 NRG1 EPHA2 PCDHB16 CTDSP2 FZD8 RGS2 FGFR1
CCND2 TFAP2C CHEK2 DUSP4 ONECUT1 BCL11A NFE2L2 PRNP IGF2 ZFHX3 TGFB2 LAMC2 ERBB3 SREBF1 NFIA IGF1 PROM1 PRDM1 APOE CSTB GADD45B LOXL2 EFEMP1 EGFR FHL2
ZFP36 TIMP3 SEMA6A EFNA2 NR5A1 HSPB1 GPRC5C CYP1B1 ANXA1 JAG1 CDH11 NR3C1 STAT3 TXNIP ESRP1 ZBTB16 GJA1 PLPPR3 PGF NDRG1 HHAT SHH CYP26B1 COL4A2 PLXNA2
MSX1 ARID4A EDN1 WT1 SPARC ADM GPX2 DLL1 OTX2 SELENOP FZD9 CADPS2 LHX1 CACNA1A IRS2 GRB7 TTR JUND ANO1 SOCS2 GBX2 VIM SP5 ETV4 CYP21A2
PRSS8 SFRP1 NFKBIA FOXD1 BCL6 CHD6 ADAMTS1 FOXO1 GSN SNAI2 PMEPA1 CPNE1 NPPC NOTCH1 PPARGC1A SMAD7 PDGFA MYCN SDC1 PKDCC PRKCSH MNX1 DPYSL2 FABP5P1 FOSL2
COL18A1 CAV1 COL1A1 SFRP2 ANXA3 FOXO3 ANKRD1 IRX2 CLIC6 HOPX SERPINB8 RGS16 FOXF2 FOSL1 TBX2 SALL1 FOXC2 FZD7 THBD GLI2 HMGA2

Transcription factor: FOXA2 (forkhead box A2)
